Organism: Mus musculus
Source: Gene Ontology annotations
Aspect: biological process
Evidence codes: IMP mutant phenotype

Genes annotated directly (1):
- Pwwp2a (PWWP domain containing 2A): involved in, IMP PMID:33235983

GO term: regulation of transcriptional start site selection at RNA polymerase II promoter
Any process that modulates the rate, frequency or extent of a process involved in the selection of the specific location within the template strand of an RNA polymerase II promoter for hybridization of the cognate ribonucleotides and formation of first phosphodiester bond within the nascent transcript.
Identifier: GO:0001178
Synonyms: regulation of transcription start site selection at RNA polymerase II promoter
Parent terms: is a regulation of transcription, start site selection; is a regulation of transcription initiation by RNA polymerase II
Regulates: regulates transcriptional start site selection at RNA polymerase II promoter
